Pathway: Xanthinuria Type II
Species: Rattus norvegicus
Database: PathWhiz, Enrichment Map gene sets
Identifier: PW000489
Note: members projected from human orthologs

Genes (34):
- Ada (adenosine deaminase)
- Adcy2 (adenylate cyclase 2)
- Adsl (adenylosuccinate lyase)
- Adss2 (adenylosuccinate synthase 2)
- Ampd1 (adenosine monophosphate deaminase 1)
- Aprt (adenine phosphoribosyl transferase)
- Atad1 (ATPase family, AAA domain containing 1)
- Atic (5-aminoimidazole-4-carboxamide ribonucleotide formyltransferase/IMP cyclohydrolase)
- Dguok (deoxyguanosine kinase)
- Entpd5 (ectonucleoside triphosphate diphosphohydrolase 5)
- Entpd8 (ectonucleoside triphosphate diphosphohydrolase 8)
- Gart (phosphoribosylglycinamide formyltransferase, phosphoribosylglycinamide synthetase, phosphoribosylaminoimidazole synthetase)
- Gda (guanine deaminase)
- Gmpr (guanosine monophosphate reductase)
- Gmps (guanosine monophosphate synthase)
- Gucy1a2 (guanylate cyclase 1 soluble subunit alpha 2)
- Gucy1b1 (guanylate cyclase 1 soluble subunit beta 1)
- Guk1 (guanylate kinase 1)
- Hprt1 (hypoxanthine phosphoribosyltransferase 1)
- Impdh1 (inosine monophosphate dehydrogenase 1)
- Itpa (inosine triphosphatase)
- Nme6 (NME/NM23 nucleoside diphosphate kinase 6)
- Nudt2 (nudix hydrolase 2)
- Nudt5 (nudix hydrolase 5)
- Paics (phosphoribosylaminoimidazole carboxylase and phosphoribosylaminoimidazolesuccinocarboxamide synthase)
- Pde10a (phosphodiesterase 10A)
- Pde4d (phosphodiesterase 4D)
- Pfas (phosphoribosylformylglycinamidine synthase)
- Pnp (purine nucleoside phosphorylase)
- Ppat (phosphoribosyl pyrophosphate amidotransferase)
- Prps1l1 (phosphoribosyl pyrophosphate synthetase 1-like 1)
- Rrm2 (ribonucleotide reductase regulatory subunit M2)
- Txn1 (thioredoxin 1)
- Xdh (xanthine dehydrogenase)
